NSUN3 (Homo sapiens): relations recorded in curated interaction databases

NSUN3 interacts with ADAMTS4 (BioGRID) [PMID 33961781]; BSCL2 (BioGRID) [PMID 33961781]; CD3D (BioGRID) [PMID 33961781]; CD79A (IntAct/BioGRID) [PMID 28514442]; CTLA4 (BioGRID) [PMID 33961781]; FTL (BioGRID) [PMID 33961781]; GPR182 (BioGRID) [PMID 33961781]; GRPR (BioGRID) [PMID 33961781]; HEXIM1 (BioGRID) [PMID 29845934]; HSPD1 (BioGRID) [PMID 33961781]; KLK1 (BioGRID) [PMID 33961781]; KLRC2 (BioGRID) [PMID 33961781]; KLRD1 (BioGRID) [PMID 33961781]; LRFN4 (IntAct/BioGRID) [PMID 28514442, 33961781]; LRRTM1 (IntAct/BioGRID) [PMID 28514442, 33961781]; MAGEA8 (BioGRID) [PMID 33961781]; MPL (BioGRID) [PMID 33961781]; OSTM1 (BioGRID) [PMID 33961781]; P2RY10 (BioGRID) [PMID 33961781]; PHB2 (IntAct/BioGRID) [PMID 30021884]; PIPSL (BioGRID) [PMID 33961781]; RAMP2 (BioGRID) [PMID 33961781]; RNF181 (BioGRID) [PMID 33961781]; SLC2A12 (IntAct/BioGRID) [PMID 28514442]; SLC31A1 (BioGRID) [PMID 33961781].
NSUN3 interacts with TACSTD2 (BioGRID) [PMID 33961781]; THUMPD3 (IntAct/BioGRID) [PMID 28514442, 33961781]; TMEM106A (BioGRID) [PMID 33961781]; TOR1AIP2 (IntAct/BioGRID) [PMID 28514442, 33961781]; UQCRFS1 (BioGRID) [PMID 33961781]; VSIG4 (BioGRID) [PMID 33961781]; ZNG1B (BioGRID) [PMID 33961781]; ZRANB1 (BioGRID) [PMID 35944360].